Organism: Danio rerio
Source: Gene Ontology annotations
Aspect: molecular function
Evidence codes: IBA biological aspect of ancestor

Genes annotated directly (2):
- mrap2b (melanocortin 2 receptor accessory protein 2b): enables, IBA
- mrap2a (melanocortin 2 receptor accessory protein 2a): enables, IBA

GO term: corticotropin hormone receptor binding
Binding to a corticotropin hormone receptor.
Identifier: GO:0031780
Synonyms: ACTH receptor binding; adrenocorticotropin hormone receptor binding; adrenocorticotropin receptor binding; corticotropin receptor binding
Parent terms: is a melanocortin receptor binding
